negative regulation of (R)-mevalonic acid biosynthetic process
Homo sapiens, Gene Ontology annotations

Any process that stops, prevents or reduces the frequency, rate or extent of (R)-mevalonic acid biosynthetic process.

Identifier: GO:0106108
Parent terms: is a negative regulation of biosynthetic process; is a negative regulation of small molecule metabolic process; is a regulation of (R)-mevalonic acid biosynthetic process
Regulates: negatively regulates (R)-mevalonic acid biosynthetic process
Aspect: biological process
Evidence codes: IGI genetic interaction

Genes annotated directly (1):
- MIR185 (microRNA 185): involved in, IGI with RNAcentral:URS00004176D4_9606 (occurs in hepatocyte) PMID:24296663; IGI with RNAcentral:URS00002367FA_9606 (occurs in hepatocyte) PMID:24296663
